Organism: Mus musculus (genes given as human orthologs)
Source: Harmonizome dataset Allen Brain Atlas Adult Mouse Brain Tissue Gene Expression Profiles
Set type: tissue
Association: gene-tissue associations by differential expression of gene across tissues
Measurement: gene expression by in situ hybridization

High expression (586):
NAA50, RBM27, MTRFR, TLL1, WNT7B, ALOX5, FAM124B, POLG, BAP1, ADAMTSL2, HIF1AN, TPPP2, PCDHA3, NINL, METTL21C, C6orf15, TM7SF2, GSTM1, PDGFRL, BCL10, USP33, ZSCAN29, SIK3, ZDHHC12, SEZ6L2,
KLHL32, SAMM50, OTX1, AP3S2, PILRB, CAPZA3, SLURP1, G2E3, PKMYT1, SORD, UBQLN3, PON3, SLC25A5, SPTLC2, CEP162, AURKA, TAF1, BMP8A, DYNLT3, SLC4A3, EMP2, F10, MRPL35, OTOS, JAM3,
PDZK1, SLC38A4, GPR37, STK3, MRPS11, ITGAD, NT5C, ERMP1, MRPL22, TAOK2, PNPO, SHCBP1, TAS2R7, PBDC1, DIP2B, MINDY1, FEZ1, ADIPOR2, SNRPD3, RHOJ, CDCA7, TKTL2, EIF4E2, SLC36A1, REL,
ZNF217, ATP8B1, PCDHGA3, HCRTR2, TMPRSS12, DESI1, NAPSA, MANEA, OR2B11, SNRPD2, HOXB13, DAZAP2, YARS1, GTSE1, GPHA2, MOCS2, INHBB, ZNF18, HSPG2, RAB30, MKKS, THUMPD1, HAPLN2, CD72, ZNF503,
EMD, NME5, FANCD2OS, LRRC49, KPNA1, TMC2, WDR35, ANKRD28, PFKFB2, ADAMDEC1, BCL2L1, PPIP5K2, ZSCAN30, B3GALT4, ATOSB, C9orf85, AP3B1, ABCA2, MSTO1, ELOVL1, PLEKHG3, KRT40, USP54, COA4, DNLZ,
GUK1, GFRAL, RPS6, MAP1LC3B, HECW1, NIPA1, APCS, SEPTIN4, PANK4, PPCS, TTC39B, ATG12, HMOX1, PGF, UBE2V2, STK24, RNF13, STAT6, LOC100129924, TRAF3, BOD1, EMILIN3, SLC7A1, COX14, CPAP,
MARK4, ZCWPW1, ATP6V1B2, KRT26, INTS4, PSMD13, TCF25, CHPF2, RNF222, CYTH2, DENND2C, DENND5A, C2CD2, QPRT, TCHHL1, LLPH, TRIM8, GRSF1, M6PR, FASTK, AURKB, USP39, ARHGAP44, MAEA, SPCS1,
DNAJC5B, ZYX, MYO3B, PHAX, CSTB, GRM8, TMEM190, TADA2B, LYRM4, KIF13B, TBXAS1, G6PC3, TFPI, ZNF665, MYRF, PSMA6, CFAP107, IFI44L, GJB1, ORC3, ELP3, MAP2K6, ZSWIM7, MDP1, ZFP2,
FNDC8, TRIM14, PLK1, ATP5MC3, ZFYVE9, PLP1, SLC39A13, JKAMP, ATPSCKMT, HMCES, APOB, KLHDC8A, USP49, CUL4A, MED21, PCSK7, POU2AF3, TUBB2A, KCNA3, TNFRSF14, AKT1, YOD1, ELAPOR2, CHAF1A, AICDA,
PHB2, MRGPRX2, CYP2S1, GATAD1, KYAT3, PDZD7, AGAP3, DAP, NDE1, PLLP, S100A16, SLCO2A1, SRFBP1, SACK1D, TYW3, S100B, SMPDL3A, GKAP1, FTMT, PNPLA7, TMEM127, C17orf67, MFSD12, SLC36A4, PCDHAC1,
TMEM260, FBXO3, CLPX, ACTB, COPS3, NUDT15, LRRC27, SNRNP25, CCDC184, RERG, SCN8A, SCNN1G, LTAP1, ART3, TMEM17, NDUFAF2, PHYKPL, WEE1, FA2H, GGCT, ANLN, ARTN, CEPT1, MARCHF5, UGCG,
IFNK, ATP2A2, CCDC25, SUDS3, PEX14, GSX2, CNOT6, TMCC2, COA3, MTMR4, TTC23L, CTDSPL, FGGY, CPXM1, ADAM23, NXPE3, C10orf88, SLC25A33, HARBI1, SMC6, PIRT, HCN2, HS6ST2, TBC1D9B, AARS1,
TJP3, NOL6, BPIFB1, CPTP, ASB13, CACNG1, AGR3, HGH1, RNF128, PSMD14, FOXA2, KAT5, PLAC8, SLC6A9, LAX1, TRNP1, PSEN1, GARS1, NODAL, FAM228B, IMPG1, ANKRD55, MUS81, HDHD2, OPTN,
PSAPL1, ELAC2, FGFR2, RIMKLA, PCDHA2, PSMG2, ANKIB1, CCDC127, PDCD2, PLD1, OASL, FGF19, TTC1, NHLH1, SGO2, PRR5L, FBXO17, SPATC1L, STEAP4, PGGHG, CHURC1, CUL5, ATP8A2, ZMPSTE24, ZNF398,
NDRG3, CSTF2, RRAGB, LMOD2, PEX16, PRKDC, TNFAIP8, LAT2, BBC3, TMEM184C, DMBT1, THTPA, C1orf115, CCNH, YIF1A, ARMCX5, PDE6D, TMED1, PITRM1, EMILIN2, MYH7, MTMR7, FAN1, KCTD9, CORIN,
DUSP13B, GALNT1, NEIL1, VEPH1, NDUFB2, LIN9, TRAPPC3, ABCC2, CKB, LNPK, TBC1D2B, TRAF5, SIRT2, DIP2C, HDX, VEGFB, SLC12A3, GPHN, RBBP5, TMTC3, NDUFC1, NDUFA7, CCDC61, ALLC, DTNBP1,
COQ6, SMAP2, TBX21, YBX2, CA2, DSG4, FAM170B, ARHGDIG, NCOA4, TARM1, COQ7, SLC22A23, STK38L, UBE2J1, NAP1L4, STEAP2, OOEP, THOC5, POLR1C, SNX22, AGPAT3, CSTA, KRT16, SERINC5, MRPL4,
UCP3, GLB1, UQCRHL, SAMD15, ZFP3, MEPE, PPIL1, SELENOT, HHATL, TSC22D3, NCDN, RTN4IP1, EIF1B, UTP15, NCKIPSD, CRYAB, DSC2, SLC39A9, FRRS1, PLCL1, TIMM22, MOB2, MMAA, AVL9, GLUL,
NEDD1, IDH3A, GALNTL5, LOC101928991, BCAS3, MSGN1, MB, SEC24A, NDUFB5, NOC3L, P4HTM, EPB41L3, BACE1, EIF5A2, SLC38A12, TBX15, NAA30, CYSLTR1, N4BP3, ACTA1, SLCO3A1, NBEAL2, SLC35A3, DAPK3, PTGER1,
VSTM4, DRC2, OTOR, REEP5, ALPK2, IL22RA1, PIK3R4, RASSF6, SEPTIN3, TUBA3E, SUPT16H, UTP3, FRS3, DMAC2, RCBTB2, RAMAC, SNX19, CLRN3, COG5, SRPRB, RHAG, PAQR4, SGSM3, NMRK2, QKI,
AKAP10, BMPR2, CTRL, VSX2, SH3BGRL, MOBP, MINAR1, SUCLG1, NDUFB9, PITX1, DNAAF11, CMTM5, DCP1B, POLM, ATP5F1A, TALDO1, GMPS, TMEM11, BTD, CTBP1, CLASP1, ESRRB, SLC35B4, DCT, IQSEC1,
RAF1, SLC35D2, ELAVL1, PRODH2, PSAT1, MPC1, LAMTOR3, DDX47, USP42, SCRT2, EPS15L1, CDKN2B, CCDC124, SIGLEC8, TOM1L2, SCARA5, PIK3C2B, CIB3, FAM162B, STARD10, ENTPD2, TFRC, LCTL, NAPG, VDAC3,
DISP1, WDR18, LEPROTL1, PDCD6, ATP5MC1, SAMD11, TRIP13, SYCE2, PLEKHH1, LARP4, MINPP1, PKNOX1, NACC2, SELENOI, PSME3IP1, FBXO33, BEND3, APLP1, PCBD2, MTRR, TMEM63A, FAM78B, ERVFRD-1, USP8, DENND2B,
RPL6, SNN, KLF7, RYK, MCRIP2, TGFB1I1, BSG, TRIP11, SMURF1, TMF1, ZNF174

Low expression (511):
ATP7A, MAOA, PFKFB4, EPC2, ARL13B, IRAK1BP1, ATP4B, TRAM1, EYA1, KIF11, OR10P1, NMI, KLHL28, NCKAP1L, MERTK, COL7A1, POPDC1, ALPK1, MFAP5, HRH3, SAXO6, PRKCG, FREM1, DLC1, PLXNC1,
FRMPD2, TSNAXIP1, XKR4, IL18, PIK3R6, XPA, RADX, KY, MAP3K14, TES, PCDHGA9, RAC3, SOX30, AKR1C4, POSTN, IL5RA, ID4, NPPC, CYB561, RFC5, ZMAT1, HNRNPA2B1, NPFFR2, TNFRSF1A, HPGD,
MST1R, DCLK1, CELF3, RGS9, IL23A, FCMR, SGMS2, PPP1R17, SAXO2, NCF2, NREP, RIC1, PLXNB2, FAM131A, ARL15, TMEM196, CACNG3, KLK12, DNAAF3, ZBTB37, ANPEP, STYK1, CTXN1, ITM2C, CCDC17,
STK32B, PTPN2, ALOX12B, PDXP, OR1Q1, MMD, ACR, MIMS2, PTGES3L, LINGO3, SPATA21, ZER1, ZNF287, CSN3, GARIN5B, RORB, EXOC3L2, SLC66A1, IQGAP3, GNAI1, RC3H1, CAMK2A, GPR39, DAB2, RAP2B,
CCK, NAT14, GPR26, TSLIG3A, NPR3, XRCC1, SORCS2, NTN1, TMEM221, HK2, PLEK, TUBAL3, TRRAP, TMEM263, MGST2, SDC3, TRIM45, IL9R, SLC28A1, NOC4L, CBLN1, POLR1D, FBXO43, PROS1, GLOD4,
THBS2, DKC1, LRRC58, TMEM121B, MINAR2, TARDBP, AJAP1, RAPGEFL1, PCDHA7, DOCK2, CACNA1G, MYNN, GRXCR1, C15orf40, LRRD1, MOXD1, CCDC57, SIGLEC10, CLPSL2, TAC1, UBTD1, SMARCAD1, PSME2, NNAT, RIMS4,
ZNF335, LOC390937, CSPG4, ZSCAN5B, USP53, TDRD6, SMARCAL1, INTS6, TNIK, SLC38A11, MED25, ELMOD2, RPTN, VEGFC, TBPL1, GFY, SLC7A11, ACBD7, MAN2C1, PRM3, SLC25A41, CLRN1, SH3TC2, CLK4, CBX4,
NPL, ITPRIPL1, NR1I2, OIP5, SUZ12, KLRG2, NID2, MIB2, TM9SF2, VPS8, UNK, GTSF1, PCED1B, RTBDN, MAB21L4, OR7C2, TFAP2B, ZNF467, CNBP, MROH9, CD200R1L, ARFGAP1, MMRN1, ERLIN2, TNFRSF18,
FGFBP1, GGH, SPIC, CNNM4, EDARADD, C11orf91, RSPH4A, ITGB2, SPAG8, PCDH20, CD6, JPH4, ZGPAT, GPSM1, CDC42SE1, BLOC1S4, POFUT3, SARNP, SPATA46, HECTD4, SLC52A2, GPR137C, NDC80, BEST1, LCN8,
ZNF22, TRIM60, GCM2, DRC5, FADS2, RS1, PDLIM4, TMOD4, ZNF606, OR2V2, MPP7, FHIP1B, MTG2, ZP1, SLC46A1, NUP35, USP30, FBXL14, SMARCA1, CSE1L, SYCP1, ACOT12, ITGAL, RIMS3, COCH,
UNC13B, ZNF777, ZNF14, OCEL1, KCTD2, ECM2, JPH2, SYNGAP1, DLG4, POR, LRRN2, GNAI2, IL17RA, SARS2, CDKL3, CDC42BPA, ADAD1, ZCCHC24, ABCA8, SASH1, DOCK4, APOH, TM9SF1, PCDHGB6, INTS13,
ZC3H12D, DISP3, RAB5B, PHF8, KCTD13, OLR1, CSF2RA, C5orf47, POLE, ELP6, CAPN10, ARHGAP33, PTGIR, SEC14L2, CASP3, TRPS1, ZC3H3, MMD2, GFRA2, RAB17, NWD2, CENPE, CDIN1, TRIM40, LUC7L3,
SAMD14, ZNF638, SEC14L1, ZNF613, RDH5, MESP1, TXNL4B, CD300LD, AADACL4, SCN3A, NCF1, GRIK3, CST5, LDHA, WDR19, C2orf80, CITED2, DIDO1, PKP1, LTBR, TRPA1, CHRDL1, THBD, PCK2, GPC3,
TBCCD1, CIC, TMEM267, H2AC4, GNB4, HMGN1, OR2C1, C3orf70, TRAPPC6A, TMEM86A, USP27X, LIN28A, TREM2, ICAM5, HHEX, METTL2A, MFAP3, DNAH1, SNX18, AGBL5, RIMS2, ITPRIP, SLC30A2, ARHGAP45, NUDT13,
TROAP, IQGAP2, CYB5D2, NYX, CYP8B1, FBXO4, ANKK1, TMEM202, MTCL1, B2M, PSMB8, MAP2K1, TMEM116, PGPEP1, PUM2, LPCAT3, DRP2, TMEM47, FLNC, RFC1, DNAI3, ADAM12, PCSK1, DSC3, CCDC181,
VWA5B1, ERBIN, DCLRE1A, CELF2, CCDC82, RNF25, ACOT2, POLR2D, MPV17L, OSBPL10, CNPPD1, SF3B3, F11R, BAZ1B, LGR4, SPHKAP, ARNT, DYNLT1, INTS14, DPPA2, SLC22A25, AGER, QRFPR, PKD2, SEPTIN12,
FAM133B, TMEM229A, KRT4, RAPH1, TBX19, PIWIL1, VWA2, TET3, SUGP2, CD3D, FGFR4, FXYD3, LOC101928761, CTDSP1, SPATC1, SRA1, NARF, HPD, CHTF8, ETF1, GNAQ, DISC1, SHISA5, PIGS, PLA2G4F,
LGALS3, TSPAN13, ZNF646, TAOK1, CYRIA, TRMT10C, PCDHA4, COA5, FFAR3, RRP9, ZC3H12A, NEUROD2, MAP10, TENT4B, EGFL7, KLF10, RNFT1, SPRN, SNAI2, GRIK5, AKAP8L, PACS1, CPPED1, FOXG1, ITPKA,
MALSU1, SLC30A1, LAMC3, HS2ST1, NMD3, NOP58, GFOD2, PLCB1, SNAI3, IER5L, TBC1D20, LAMB3, LDLRAD3, TMEM213, PRAG1, CCDC68, PDK1, ANKRD39, TAFA3, SPINT2, IRF5, HOXD13, ABCD1, SP110, C16orf90,
INSM1, PALM, PRRG1, SUN5, AFAP1, SPATS2L, CFAP90, PRSS46P, MCMDC2, FRMD6, PABIR1, GAS7, PRSS33, IL17A, ATR, B9D1, UACA, CREB3L4, NCALD, CMKLR1, CXCL17, MBOAT2, KCNJ9, PCSK5, SREBF2,
PDLIM5, GDPGP1, SLC6A17, HDGFL3, ZNF25, FCGR2A, IQCC, OXTR, CPED1, KCNJ4, RPL37

Gene list: r5 part of basomedial reticular formation
